Organism: Mus musculus
Source: Mouse Genome Informatics, Mammalian Phenotype annotations of single-gene genotypes

Genes whose perturbation gives this phenotype (1):
- Pnp: Pnp<e>/Pnp<e> PMID:2516826; Pnp<f>/Pnp<f> PMID:2516826; Pnp<g>/Pnp<g> PMID:1781357; 3 more

Phenotype: decreased purine-nucleoside phosphorylase activity
reduced ability to catalyze the reaction: purine nucleoside + phosphate = purine + alpha-D-ribose 1-phosphate
Identifier: MP:0011597
Synonyms: decreased inosine phosphorylase activity; decreased inosine-guanosine phosphorylase activity; decreased PNPase activity; decreased PUNPI; decreased PUNPII; decreased purine deoxynucleoside phosphorylase activity
Parent terms: is a abnormal purine-nucleoside phosphorylase activity
